microRNA set: endoplasmic reticulum calcium ion homeostasis (GO:0032469)
Species: Mus musculus
Database: miEAA, GO Annotations indirect mature

microRNAs (63):
mmu-let-7b-5p, mmu-miR-1187, mmu-miR-1198-5p, mmu-miR-124-3p, mmu-miR-128-3p, mmu-miR-145a-5p, mmu-miR-146a-3p, mmu-miR-146a-5p, mmu-miR-149-5p, mmu-miR-15a-5p, mmu-miR-16-5p, mmu-miR-17-5p, mmu-miR-181a-5p, mmu-miR-181b-5p, mmu-miR-181c-5p, mmu-miR-181d-5p, mmu-miR-1904, mmu-miR-195a-5p, mmu-miR-1960, mmu-miR-19b-3p, mmu-miR-204-5p, mmu-miR-210-3p, mmu-miR-216b-5p, mmu-miR-223-3p, mmu-miR-24-3p,
mmu-miR-297a-5p, mmu-miR-297b-5p, mmu-miR-297c-5p, mmu-miR-301b-3p, mmu-miR-3065-5p, mmu-miR-3098-3p, mmu-miR-30e-5p, mmu-miR-3103-3p, mmu-miR-3105-3p, mmu-miR-324-3p, mmu-miR-329-3p, mmu-miR-340-5p, mmu-miR-342-3p, mmu-miR-34a-5p, mmu-miR-362-3p, mmu-miR-362-5p, mmu-miR-377-3p, mmu-miR-384-3p, mmu-miR-429-3p, mmu-miR-449a-5p, mmu-miR-466a-5p, mmu-miR-466d-5p, mmu-miR-466e-5p, mmu-miR-466f-3p, mmu-miR-466i-3p,
mmu-miR-466i-5p, mmu-miR-466k, mmu-miR-466l-5p, mmu-miR-466m-3p, mmu-miR-466o-3p, mmu-miR-466p-5p, mmu-miR-497a-5p, mmu-miR-503-5p, mmu-miR-511-3p, mmu-miR-664-3p, mmu-miR-675-3p, mmu-miR-7b-5p, mmu-miR-9-5p
